Organism: Homo sapiens
Source: Orphanet rare diseases and associated genes

Associated genes (1):
- ASXL3 (ASXL transcriptional regulator 3): disease-causing germline mutation(s) (loss of function), PMID:23383720

Disease: Bainbridge-Ropers syndrome
A rare, genetic, syndromic intellectual disability disorder with a variable phenotypic presentation typically characterized by microcephaly, severe feeding difficulties, failure to thrive, severe global development delay that frequently results in absent/poor speech, moderate to severe intellectual disability and hypotonia. Distinctive craniofacial features include prominent forehead, high-arched, thin eyebrows, hypertelorism, downslanting palpebral fissures, long, tubular nose with broad tip and prominent nasal bridge and wide mouth with full, everted lower lip. Joint laxity and ulnar deviation of wrists are also frequently observed.
Identifier: ORPHA:352577
Parent terms: is a Multiple congenital anomalies/dysmorphic syndrome-intellectual disability; is a Genetic multiple congenital anomalies/dysmorphic syndrome-intellectual disability
